Organism: Caenorhabditis elegans
Source: WormEnrichr library GO Biological Process 2018
Set type: genes annotated to a Gene Ontology biological process

Genes (9):
daf-7, dbl-1, max-2, pak-1, pak-2, pept-1, tig-2, tig-3, unc-129

Gene list: regulation of intracellular signal transduction (GO:1902531)
